Organism: Rattus norvegicus
Source: Gene Ontology annotations
Aspect: molecular function
Evidence codes: ISO sequence orthology

Genes annotated directly (1):
- Folh1 (folate hydrolase 1): enables, ISO

GO term: tetrahydrofolyl-poly(glutamate) polymer binding
Binding to tetrahydrofolyl-poly(glutamate) polymer.
Identifier: GO:1904493
Parent terms: is a small molecule binding
